Organism: Drosophila melanogaster
Source: Alliance of Genome Resources disease annotations
Evidence codes: IEA electronic annotation

Associated genes (1):
- p53 (p53): implicated via orthology, IEA based on TP63 (Hsa)

Disease: bladder exstrophy-epispadias-cloacal exstrophy complex
A physical disorder that is characterized as a spectrum of anomalies involving the urinary tract, genital tract, musculoskeletal system and sometimes the intestinal tract.
Identifier: DOID:0080173
Synonyms: Bladder Exstrophy and Epispadias Complex; BLADDER EXSTROPHY-EPISPADIAS-CLOACAL EXTROPHY COMPLEX; exstrophy-epispadias complex
Parent terms: is a physical disorder; is a Epispadias
Child terms with annotated genes: bladder exstrophy (1)
